Set: PIK3CD
Species: Homo sapiens
Database: Harmonizome dataset PhosphoSitePlus Substrates of Kinases
Description: phosphatidylinositol-4,5-bisphosphate 3-kinase, catalytic subunit delta. Phosphoinositide 3-kinases (PI3Ks) phosphorylate inositol lipids and are involved in the immune response. The protein encoded by this gene is a class I PI3K found primarily in leukocytes. Like other class I PI3Ks (p110-alpha p110-beta, and p110-gamma), the encoded protein binds p85 adapter proteins and GTP-bound RAS. However, unlike the other class I PI3Ks, this protein phosphorylates itself, not p85 protein.[provided by RefSeq, Jul 2010] (NCBI Entrez Gene Database, 5293)
Link: http://www.ncbi.nlm.nih.gov/gene/5293
Set type: kinase
Association: substrate-kinase associations from low-throughput or high-throughput phosphoproteomics data
Measurement: association by data aggregation

Genes (2):
- BTK (Bruton tyrosine kinase)
- PIK3CD (phosphatidylinositol-4,5-bisphosphate 3-kinase catalytic subunit delta)
